Organism: Homo sapiens
Source: Harmonizome dataset PFOCR Pathway Figure Associations 2024
Set type: pathway
Association: protein-pathway associations extracted from figures in published literature
Measurement: association by literature curation

Genes (9):
- CBR4 (carbonyl reductase 4)
- CP (ceruloplasmin)
- FAS (Fas cell surface death receptor)
- FASN (fatty acid synthase)
- FES (FES proto-oncogene, tyrosine kinase)
- HEXA (hexosaminidase subunit alpha)
- HTD2 (hydroxyacyl-thioester dehydratase type 2)
- MECR (mitochondrial trans-2-enoyl-CoA reductase)
- OXSM (3-oxoacyl-ACP synthase, mitochondrial)

Gene list: PMC10917649__SF6
Mapping of the identified gene classes of MetaCyc PWYG-321 mycolate biosynthesis to the KEGG ko00061 fatty acid biosynthesis pathway (Pathway Figure Optical Character Recognition, )
Study: PMC10917649
Link: https://pfocr.wikipathways.org/figures/PMC10917649__SF6.html
